Structure: crista ampullaris neuroepithelium
Species: Mus musculus
Database: Alliance of Genome Resources curated wild-type expression
Identifier: EMAPA:36868
Parent terms: part of crista ampullaris
Aspect: anatomical structure

Genes expressed here (2):
- Cachd1 (cache domain containing 1): (TS28, RNA in situ) PMID:34388681
- Myo7a (myosin VIIA): (TS28, immunohistochemistry) PMID:26826497
